Relations of Homo sapiens HLA-L in curated interaction databases, through Pathway Commons

HLA-L interacts with DDX39A (BioGRID) [PMID 32393512].